lysosome organization
Xenopus laevis, Gene Ontology annotations

A process that is carried out at the cellular level which results in the assembly, arrangement of constituent parts, or disassembly of a lysosome. A lysosome is a cytoplasmic, membrane-bounded organelle that is found in most animal cells and that contains a variety of hydrolases.

Identifier: GO:0007040
Synonyms: lysosome organisation
Parent terms: is a lytic vacuole organization
Child terms with annotated genes: phagolysosome assembly (1)
Aspect: biological process
Evidence codes: IEA electronic annotation; ISS sequence or structural similarity

Genes annotated directly (3):
- gba1.L (glucosylceramidase beta 1 L homeolog): acts upstream of or within, IEA
- lamtor1.S (late endosomal/lysosomal adaptor, MAPK and MTOR activator 1 S homeolog): acts upstream of or within, IEA; ISS
- zfyve26.L (zinc finger FYVE-type containing 26 L homeolog): acts upstream of or within, IEA

Genes annotated directly: acts upstream of or within, ISS (6):
hook2.L, clvs1.L, aktip.L, lyset.L, aktip.S, hook3.S

Further genes annotated to more specific terms (1):
pikfyve.L
